# autosomal recessive Emery-Dreifuss muscular dystrophy 3

Organism: Homo sapiens
Source: Alliance of Genome Resources disease annotations
Evidence codes: IAGP association of genotype and phenotype; IEA electronic annotation

An Emery-Dreifuss muscular dystrophy that has material basis in an autosomal recessive mutation of the LMNA gene on chromosome 1q22.

Associated genes (3):
- LMNA (lamin A/C): implicated via orthology, IEA based on LamC (Dme) | implicated, IAGP
- LMNB1 (lamin B1): implicated via orthology, IEA based on LamC (Dme)
- LMNB2 (lamin B2): implicated via orthology, IEA based on LamC (Dme)

Identifier: DOID:0070248
Synonyms: atypical Emery-Dreifuss muscular dystrophy, autosomal recessive; EDMD3
Parent terms: is a autosomal recessive disease; is a Autosomal Emery-Dreifuss Muscular Dystrophy
